# Nitric Oxide Mediated Signal Transduction (GO:0007263)

Organism: Homo sapiens
Source: Enrichr library GO Biological Process 2026
Set type: genes annotated to a Gene Ontology biological process
Resource: http://www.geneontology.org/

Genes (17):
- AGT (angiotensinogen)
- AGTR2 (angiotensin II receptor type 2)
- APOE (apolipoprotein E)
- ATP2B4 (ATPase plasma membrane Ca2+ transporting 4)
- CD36 (CD36 molecule (CD36 blood group))
- DDAH1 (dimethylarginine dimethylaminohydrolase 1)
- FPR1 (formyl peptide receptor 1)
- GUCY1A1 (guanylate cyclase 1 soluble subunit alpha 1)
- GUCY1B1 (guanylate cyclase 1 soluble subunit beta 1)
- INS (insulin)
- KCNC2 (potassium voltage-gated channel subfamily C member 2)
- NDNF (neuron derived neurotrophic factor)
- NOS1 (nitric oxide synthase 1)
- NOS2 (nitric oxide synthase 2)
- NOS3 (nitric oxide synthase 3)
- RILPL1 (Rab interacting lysosomal protein like 1)
- THBS1 (thrombospondin 1)
